juxtaparanode region of axon
Homo sapiens, Gene Ontology annotations

A region of an axon near a node of Ranvier that is between the paranode and internode regions.

Identifier: GO:0044224
Synonyms: juxtaparanodal region; juxtaparanode
Parent terms: is a cellular anatomical structure; part of main axon
Aspect: cellular component
Evidence codes: IBA biological aspect of ancestor; IDA direct assay; IEA electronic annotation; ISS sequence or structural similarity

Genes annotated directly (7):
- SPTBN4 (spectrin beta, non-erythrocytic 4): is active in, IEA
- KCNAB2 (potassium voltage-gated channel subfamily A regulatory beta subunit 2): is active in, IBA | located in, IDA PMID:11086297; ISS; IEA
- EPB41L3 (erythrocyte membrane protein band 4.1 like 3): located in, ISS
- KCNA1 (potassium voltage-gated channel subfamily A member 1): is active in, IBA | located in, IDA PMID:11086297; ISS; IEA
- SIRT2 (sirtuin 2): located in, ISS
- KCNAB1 (potassium voltage-gated channel subfamily A regulatory beta subunit 1): is active in, IBA
- KCNA2 (potassium voltage-gated channel subfamily A member 2): is active in, IBA | located in, ISS; IEA

Genes annotated directly: located in, ISS; IEA (5):
- CNTNAP2 (contactin associated protein 2)
- DLG4 (discs large MAGUK scaffold protein 4)
- DLG2 (discs large MAGUK scaffold protein 2)
- LGI3 (leucine rich repeat LGI family member 3)
- CNTN2 (contactin 2)
